GO term: cardiac muscle cell-cardiac muscle cell adhesion
Species: Mus musculus
Database: Gene Ontology annotations
Description: The attachment of one cardiomyocyte to another cardiomyocyte via adhesion molecules.
Identifier: GO:0086042
Synonyms: cardiomyocyte-cardiomyocyte adhesion
Parent terms: is a homotypic cell-cell adhesion
Child terms with annotated genes: AV node cell-bundle of His cell adhesion involved in cell communication (1); bundle of His cell-Purkinje myocyte adhesion involved in cell communication (6)
Aspect: biological process
Evidence codes: IEA electronic annotation; ISO sequence orthology

Genes annotated directly (1):
- Dsc2 (desmocollin 2): involved in, IEA; ISO

Further genes annotated to more specific terms (6):
Jup Dsg2 Cxadr Pkp2 Dsp Ctnna3
